Set: dpp9
Organism: Homo sapiens
Source: Harmonizome dataset GeneRIF Biological Term Annotations
Set type: biological term
Association: gene-biological term associations from literature-supported statements describing functions of genes
Measurement: association by literature curation
dipeptidyl-peptidase 9. This gene encodes a protein that is a member of the S9B family in clan SC of the serine proteases. The protein has been shown to have post-proline dipeptidyl aminopeptidase activity, cleaving Xaa-Pro dipeptides from the N-termini of proteins. Although the activity of this protein is similar to that of dipeptidyl peptidase 4 (DPP4), it does not appear to be membrane bound. In general, dipeptidyl peptidases appear to be involved in the regulation of the activity of their substrates and have been linked to a variety of diseases including type 2 diabetes, obesity and cancer. Several transcript variants of this gene have been described but not fully characterized. [provided by RefSeq, Jul 2008] (NCBI Entrez Gene Database, 91039)

Genes (5):
DPP9, DPP4, SUMO1, FAP, DPP8
